Prxl2A
Homo sapiens, Enrichr library Enrichr Users Contributed Lists 2020

Set type: gene lists contributed by users
Resource: https://maayanlab.cloud/Enrichr

Genes (303):
ADPGK AGTPBP1 AIMP1 ALG2 ALKBH2 ALPK1 ANKRD13C ANXA7 APOL6 ASXL1 ATP6V0D1 AZI2 B2M B3GAT3 BATF2 BAZ2A BCL6 BCLAF1 BLZF1 BMF BRCA2 BRI3BP BRIX1 BST2 BTBD1
C1RL C3 CA11 CA13 CABLES2 CASP7 CCDC32 CCNL1 CD33 CD46 CD63 CDC26 CDC7 CDIPT CEP135 CEP162 CFAP298 CFB CFLAR CISH CITED4 CMTR1 CNIH4 COQ8B CREB3L4
CREBRF CSF1 CUTA CYB561 CYB5R4 CYBC1 DCAF11 DCLRE1C DDX23 DDX56 DDX60 DEK DENND4A DEPP1 DHH DHX15 DHX58 DNAJB1 DNAJC2 DPP9 DRC4 EARS2 EDEM2 EIF2AK2 EIF2S3
EIF2S3B EIF3K EIF4A2 ELP3 EPSTI1 ERGIC1 ERI1 ETV6 EXOSC9 FAM228B FBXO5 FDPS FFAR1 FZD1 GADD45B GCA GCLM GDPGP1 GEN1 GFM1 GINS3 GIPC1 GMPPB GNB2 GTF2B
HEATR1 HELB HEMK2 HERC6 HES5 HIKESHI HINFP HIPK3 HM13 HNRNPH2 HNRNPR HPN HSD3B7 HSPE1 ICAM1 ICE1 ICMT IDH1 IFI27 IFI27L1 IFI27L2 IFI30 IFI35 IFIT1 IFIT1B
IFIT3 IFITM1 IFITM2 IFITM3 IFNAR1 IFNAR2 IKZF4 IL18BP ING3 INO80 INTS10 IPO8 IRF1 IRF2 IRF7 IRF9 JARID2 KDSR KIAA0040 KIF2A LAMP1 LAP3 LGALS3BP LRG1 LRRC61
LSR LTBR MAD2L1BP MAFF MAK MAK16 MAN1A1 MAPKAP1 MIIP MITD1 MORC3 MRPL28 MRPL40 MRPS14 MSRB1 MUC1 MX1 MX2 NANOS3 NAPA NBN NCOA1 NCOA7 NDST2 NDUFS3
NFKB2 NLRC5 NMI NNMT NOCT NOL10 NOP16 NOSIP NPAS4 NPFF NRDC NUCB1 NUDCD1 NUF2 NUP153 OAS1 OAS3 OASL OSGIN2 PARP10 PARP12 PARP14 PARP9 PBK PDSS1
PEF1 PHF11 PHYKPL PLSCR1 PLSCR4 PML PNPT1 POLR1B POU3F2 PROS1 PRRT2 PSMB8 PSMD3 PUS3 RAB27A RBBP5 RBM3 RBM43 RFC2 RNF121 RNF186 RPL19 RPL28 RPS2 RPS24
RPS9 RSAD2 S100B SAMD9L SAMHD1 SCN9A SCYL3 SEMA4B SERTAD3 SIGLEC6 SKI SLC25A44 SLC37A4 SLFN11 SLFN13 SMARCA5 SMG1 SMPD1 SNRNP27 SNX17 SOCS3 SOD2 SP100 SP140 SP140L
SPG11 SRI SSBP4 STAT1 STAT2 STAT3 STOML1 SVIP TAF1 TAF1L TAP1 TAP2 TARS2 TBL1X TBL1Y TEX19 TGDS THPO THRAP3 TICAM1 TMCO6 TMEM126B TMEM41A TMEM53 TMEM59
TMSB10 TMX3 TOP1 TRIM14 TRIM17 TRIM21 TRIM25 TRIM56 TRPM7 TRUB2 TUT1 TXLNA TXN UBE2Q1 UBR1 USP18 USP41P UVRAG VIM VPS13B VRK1 VRK3 VWA5A XAF1 ZC3HAV1
ZFP62 ZNF24 ZNF410
